Organism: Rattus norvegicus
Source: miEAA, miRWalk GO mature

microRNAs (5):
- rno-miR-15a-5p
- rno-miR-16-5p
- rno-miR-29a-3p
- rno-miR-322-5p
- rno-miR-9a-5p

microRNA set: GO0005923 tight junction
